# FLT3 Signaling

Organism: Homo sapiens
Source: miEAA, miRPathDB Reactome mature

microRNAs (24):
hsa-miR-3977, hsa-miR-126-3p, hsa-miR-29b-3p, hsa-miR-218-1-3p, hsa-miR-125b-5p, hsa-miR-143-3p, hsa-miR-200c-3p, hsa-miR-3654, hsa-miR-1268a, hsa-miR-483-3p, hsa-miR-145-5p, hsa-miR-186-5p, hsa-miR-200a-3p, hsa-miR-585-3p, hsa-miR-7973, hsa-miR-331-3p, hsa-miR-135a-5p, hsa-miR-7109-3p, hsa-miR-139-5p, hsa-miR-29a-3p, hsa-miR-433-3p, hsa-miR-4670-5p, hsa-miR-140-5p, hsa-miR-1268b
